# BIOCARTA_KREB_PATHWAY

Organism: Rattus norvegicus
Source: MSigDB C2, Enrichment Map gene sets
Note: members projected from human orthologs

Genes (8):
Sdha, Fh, Aco2, Sucla2, Cs, Ogdh, Idh2, Mdh1
